GO term: CD95 death-inducing signaling complex
Species: Gallus gallus
Database: Gene Ontology annotations
Description: A protein complex formed upon binding of Fas/CD95/APO-1 to its ligand. The complex includes FADD/Mort1, procaspase-8/10 and c-FLIP in addition to the ligand-bound receptor.
Identifier: GO:0031265
Synonyms: CD95 death-inducing signalling complex; CD95 DISC; Fas death-inducing signaling complex
Parent terms: is a death-inducing signaling complex
Aspect: cellular component
Evidence codes: IBA biological aspect of ancestor; IEA electronic annotation

Genes annotated directly (4):
- CASP10 (caspase 10): part of, IEA
- CASP8 (caspase 8): part of, IBA; IEA
- FADD (Fas associated via death domain): part of, IBA; IEA
- FAS (Fas cell surface death receptor): part of, IBA; IEA
